Organism: Caenorhabditis elegans
Source: WormEnrichr library GO Biological Process 2018
Set type: genes annotated to a Gene Ontology biological process

Genes (16):
- acly-2 (ATP-citrate synthase)
- hmgr-1 (3-hydroxy-3-methylglutaryl coenzyme A reductase)
- srdf-2.1 (3-oxo-5alpha-steroid 4-dehydrogenase (NADP(+)))
- acl-6 (Phospholipid/glycerol acyltransferase domain-containing protein;putative glycerol-3-phosphate acyltransferase, mitochondrial)
- srdf-2.2 (3-oxo-5alpha-steroid 4-dehydrogenase (NADP(+)))
- cyp-31A2 (CYtochrome P450 family)
- acly-1 (putative ATP-citrate synthase)
- fitm-2 (Acyl-coenzyme A diphosphatase FITM2)
- emb-8 (NADPH--cytochrome P450 reductase)
- cyp-31A3 (CYtochrome P450 family)
- ZK1251.3 (3-oxo-5alpha-steroid 4-dehydrogenase (NADP(+)))
- let-767 (Very-long-chain 3-oxooacyl-coA reductase let-767)
- mcat-1
- pod-2 (acetyl-CoA carboxylase;biotin carboxylase)
- acl-7 (Phospholipid/glycerol acyltransferase domain-containing protein)
- fat-7 (Delta(9)-fatty-acid desaturase fat-7)

Gene list: lipid biosynthetic process (GO:0008610)
